ZNF219 (zinc finger protein 219)
Homo sapiens, ChEA3 tissue library, all tissues

Content: genes co-expressed with the factor in samples of this tissue

Co-expressed genes (300):
SMO, RCOR2, ZNF358, SALL2, BTBD2, SPINDOC, FBXL19, ZBTB12, MTA1, EPHB4, TRIM28, LRP3, STRN4, LLGL1, SIX5, CHCHD10, NELFB, PTMS, ERF, OBSL1, PTOV1, CBX2, TEAD2, LZTS2, CDC34,
MLLT1, PCGF2, FGFR1, ADRA2C, CEP170B, TRIP6, PTPRS, KIF26A, ZNF205, ADAMTS7, PKDCC, RPL27, PRR12, ZNF787, CD276, CCHCR1, PSKH1, TRAF7, RAC3, TTLL12, GIPC1, TBC1D16, SENP3, B4GALNT4, ECI1,
SCRIB, ZNF629, CAMSAP3, SMARCD1, NME4, TMEM250, B4GALT2, ATN1, NCLN, NACC1, SLC25A1, CTB-50L17.10, EHMT2, NLGN2, BCAR1, TCF3, DAB2IP, TPRN, EFS, FZD2, PIK3R2, NECTIN2, MBD3, CSNK1E, COL18A1,
NR2F6, DVL1, ARVCF, ZMYND19, NOTCH3, ZC3H7B, CD81, AKT1S1, CDK16, MDK, DDR1, SLC33A2, IGFBP2, CDC42BPB, PTDSS2, CNTFR, DBN1, TMEM259, PTBP1, SELENON, MRPS12, HMX1, POLRMT, KHSRP, WIZ,
SCAF1, CARM1, DAPK3, CNOT12, ZNF768, ILF3, FIGNL2, LIN28A, FSCN1, TMEM129, ELFN1, ABL1, NT5DC2, SF3A2, ARHGEF40, DDX54, RPS9, FAM171A2, CCDC106, KDELR1, SLC2A4RG, MEGF8, MDFI, TEAD3, MXD4,
FADS2, ISYNA1, MMP15, INTS1, NFATC4, MGAT4B, HSPBP1, WBP1, PLXNA1, SREBF2, PPP1R26, PTPA, CTXN1, H1-10, MAZ, SOX12, SPOUT1, UBA1, MIDN, SMARCA4, BAG6, BOK, COL26A1, AP3D1, SLC25A10,
HES3, NIPSNAP1, CAPN15, GPAA1, MFGE8, FOXP4, EEF2, METRN, MPND, CLDN6, RAB11B, TAOK2, TTYH3, NXN, LRRC45, ARHGEF16, PTK7, PHLDA3, LRP5, APH1A, GYS1, SBF1, ZSCAN10, CPSF1, FBRSL1,
H2AX, CENPB, EPN1, NCOR2, ADCY6, RAB11FIP3, PLCG1, PLXNB1, SCAP, IGF2BP1, CACNA1H, PGAP6, PPDPF, NHSL3, KCTD17, MARCKSL1, IP6K3, SNRPA, DCAF15, LSR, PRPF19, LRRN1, SKI, ZNF865, ARID3B,
PTPRF, ZNF784, SP8, MAML1, SORBS3, PNPLA2, CTDNEP1, NPEPL1, ZNF48, DAG1, TSPAN17, PBX2, CHPF, ZNF580, CIC, GFER, GAA, LOC102724560, CELSR2, GIT1, LRRC61, UBQLN4, LTBP4, RHOT2, HES4,
FBN3, AGRN, PLCB3, SYNGAP1, MZT2B, NOP53, GNB2, BAX, CENPV, ATP6V0C, MARK4, NAT14, HNRNPL, RPL39P34, SLC6A8, DBNDD1, SNX33, PLXNB2, CDH24, CIB2, CARHSP1, PELP1, JMJD8, MAP2K2, SOX3,
CACNG7, TELO2, ADGRL1, FAM234A, RP11-166B14.1, RFNG, GOLGA2P7, TRAF4, POU5F1, RBM15B, LMNB2, ISOC2, BSG, FDXR, HDGF, NPM3, LAMA5, RING1, STK25, WDR18, DTX3, SOX2, PPP1R14B, SMG5, MID1IP1,
HNRNPAB, SACK1H, MARVELD1, SLC38A10, TBCD, VANGL2, PPP1R12C, LRIG1, UBTD1, TMEM184B, AKT1, TCEA2, SEPHS1, NUBP2, ZFAND3, TBX1, SNRNP70, PCDH1, RPL13, ZNF444, INO80E, ZNF618, NFE2L1, RPS2, PRRC2B
